Compound: miconazole
Species: Rattus norvegicus
Database: DrugCentral

Targets (5):
- Ar (androgen receptor): pKi 5.326; transcription factor
- Cyp19a1 (cytochrome P450, family 19, subfamily a, polypeptide 1): pEC50 6.4; enzyme
- Htr1a (5-hydroxytryptamine receptor 1A): pIC50 4.94; gpcr
- Htr1b (5-hydroxytryptamine receptor 1B): pKi 5.029; gpcr
- Pgrmc1 (progesterone receptor membrane component 1): pKi 5.692; membrane receptor
